# Macular hypoplasia

Organism: Homo sapiens
Source: DisGeNET, all sources
Class: Finding

Score 0.1 to 0.3 (7):
- LYST (lysosomal trafficking regulator)
- FOXE3 (forkhead box E3)
- HMX1 (H6 family homeobox 1)
- MPDZ (multiple PDZ domain crumbs cell polarity complex component)
- SLC45A2 (solute carrier family 45 member 2)
- HPS6 (HPS6 biogenesis of lysosomal organelles complex 2 subunit 3)
- COL18A1 (collagen type XVIII alpha 1 chain)

UMLS: C1849412
